intrinsic asthma
Danio rerio, Alliance of Genome Resources disease annotations

A chronic asthma that is triggered by factors not attributable to allergies.

Identifier: DOID:9360
Synonyms: non-atopic asthma
Parent terms: is a chronic asthma
Child terms with annotated genes: environmentally induced asthma (18); exercise-induced bronchoconstriction (9); aspirin-induced respiratory disease (44)
Evidence codes: IEA electronic annotation

Associated genes (9):
- chia.1 (chitinase, acidic.1): marker via orthology, IEA based on CHIT1 (Hsa)
- chia.2 (chitinase, acidic.2): marker via orthology, IEA based on CHIT1 (Hsa)
- chia.3 (chitinase, acidic.3): marker via orthology, IEA based on CHIT1 (Hsa)
- chia.4 (chitinase, acidic.4): marker via orthology, IEA based on CHIT1 (Hsa)
- chia.5 (chitinase, acidic.5): marker via orthology, IEA based on CHIT1 (Hsa)
- dennd1b (DENN domain containing 1B): implicated via orthology, IEA based on DENND1B (Hsa)
- pcdh1a (protocadherin 1a): implicated via orthology, IEA based on PCDH1 (Hsa)
- pcdh1b (protocadherin 1b): implicated via orthology, IEA based on PCDH1 (Hsa)
- pkdcca (protein kinase domain containing, cytoplasmic a): implicated via orthology, IEA based on PKDCC (Hsa)

Further genes annotated to more specific terms (57):
- alox5a (arachidonate 5-lipoxygenase a)
- alox5b.1 (arachidonate 5-lipoxygenase b, tandem duplicate 1)
- alox5b.2 (arachidonate 5-lipoxygenase b, tandem duplicate 2)
- alox5b.3 (arachidonate 5-lipoxygenase b, tandem duplicate 3)
- cacng6a (calcium voltage-gated channel auxiliary subunit gamma 6a)
- cacng6b (calcium voltage-gated channel auxiliary subunit gamma 6b)
- ccl35.1 (chemokine (C-C motif) ligand 35, duplicate 1)
- ccl35.2 (chemokine (C-C motif) ligand 35, duplicate 2)
- ccr11.1 (chemokine (C-C motif) receptor 11.1)
- cysltr1 (cysteinyl leukotriene receptor 1)
- cysltr2a (cysteinyl leukotriene receptor 2a)
- cysltr2b (cysteinyl leukotriene receptor 2b)
- fancc (FA complementation group C)
- gc (GC vitamin D binding protein)
- hsp70.1 (heat shock cognate 70-kd protein, tandem duplicate 1)
- hsp70.3 (heat shock cognate 70-kd protein, tandem duplicate 3)
- hsp70l (heat shock cognate 70-kd protein, like)
- hspa1b (heat shock protein family A (Hsp70) member 1B)
- il4 (interleukin 4)
- ltc4s (leukotriene C4 synthase)
- mhc1uba (major histocompatibility complex class I UBA)
- mhc1uma (major histocompatibility complex class I UMA)
- mhc1zba (major histocompatibility complex class I ZBA)
- mhc1zca (major histocompatibility complex class I ZCA)
- mhc1zda (major histocompatibility complex class I ZDA)
- mhc1zea (major histocompatibility complex class I ZEA)
- mhc1zfa (major histocompatibility complex class I ZFA)
- mhc1zja (major histocompatibility complex class I ZJA)
- mhc2d8.45b1 (major histocompatibility complex class II d8.45b1)
- mhc2daa (major histocompatibility complex class II DAA gene)
- mhc2dab (major histocompatibility complex class II DAB gene)
- mhc2dbb (major histocompatibility complex class II DBB gene)
- mhc2dcb (major histocompatibility complex class II DCB gene)
- mhc2dga (major histocompatibility complex class II DGA gene)
- mhc2dgb (major histocompatibility complex class II DGB gene)
- nos2a (nitric oxide synthase 2a, inducible)
- nos2b (nitric oxide synthase 2b, inducible)
- ptger2a (prostaglandin E receptor 2a (subtype EP2))
- ptger2b (prostaglandin E receptor 2b (subtype EP2))
- ptger3 (prostaglandin E receptor 3 (subtype EP3))
- ptger4a (prostaglandin E receptor 4 (subtype EP4) a)
- ptger4b (prostaglandin E receptor 4 (subtype EP4) b)
- ptger4c (prostaglandin E receptor 4 (subtype EP4) c)
- ptgfr (prostaglandin F receptor (FP))
- ptgir (prostaglandin I2 receptor)
- ptgs2a (prostaglandin-endoperoxide synthase 2a)
- ptgs2b (prostaglandin-endoperoxide synthase 2b)
- si:busm1-194e12.8 (si:busm1-194e12.8)
- si:cabz01093077.1 (si:cabz01093077.1)
- tacr1a (tachykinin receptor 1a)
- tacr1b (tachykinin receptor 1b)
- tap2a (transporter associated with antigen processing, subunit type a)
- tap2c (transporter associated with antigen processing, subunit type c)
- tap2t (transporter associated with antigen processing, subunit type t, teleost specific)
- tbx21 (T-box transcription factor 21)
- tbxa2r (thromboxane A2 receptor)
- zgc:123107 (zgc:123107)
